lamellipodium organization
Macaca mulatta, Gene Ontology annotations

A process that is carried out at the cellular level which results in the assembly, arrangement of constituent parts, or disassembly of a lamellipodium. A lamellipodium is a thin sheetlike process extended by the leading edge of a crawling fibroblast; contains a dense meshwork of actin filaments.

Identifier: GO:0097581
Parent terms: is a plasma membrane bounded cell projection organization
Child terms with annotated genes: lamellipodium assembly (19); lamellipodium morphogenesis (5)
Aspect: biological process
Evidence codes: IEA electronic annotation

Genes annotated directly (1):
- PHPT1 (phosphohistidine phosphatase 1): involved in, IEA

Further genes annotated to more specific terms (24):
- LOC719690
- WASF1 (WASP family member 1)
- ABLIM3 (actin binding LIM protein family member 3)
- PTPRO (protein tyrosine phosphatase receptor type O)
- S1PR1 (sphingosine-1-phosphate receptor 1)
- ARHGEF4 (Rho guanine nucleotide exchange factor 4)
- RHOD (ras homolog family member D)
- KIT (KIT proto-oncogene, receptor tyrosine kinase)
- SPATA13 (spermatogenesis associated 13)
- CDH13 (cadherin 13)
- SNX2 (sorting nexin 2)
- DMTN (dematin actin binding protein)
- GOLPH3 (golgi phosphoprotein 3)
- SNX1 (sorting nexin 1)
- ABLIM2 (actin binding LIM protein family member 2)
- ARHGEF7 (Rho guanine nucleotide exchange factor 7)
- CYFIP1 (cytoplasmic FMR1 interacting protein 1)
- ARHGEF6 (Rac/Cdc42 guanine nucleotide exchange factor 6)
- CCDC88A (coiled-coil domain containing 88A)
- F6PM91
- CARMIL1 (capping protein regulator and myosin 1 linker 1)
- PARVB (parvin beta)
- ABLIM1 (actin binding LIM protein 1)
- WHAMM (WASP homolog associated with actin, golgi membranes and microtubules)
